Organism: Homo sapiens
Source: TransmiR v3, ChIP-seq

Level 1: binding at a predicted promoter (93):
- hsa-let-7a-3
- hsa-let-7b
- hsa-mir-10394
- hsa-mir-10396a
- hsa-mir-10398
- hsa-mir-107
- hsa-mir-12136
- hsa-mir-1255b-2
- hsa-mir-129-2
- hsa-mir-144
- hsa-mir-1537
- hsa-mir-181c
- hsa-mir-181d
- hsa-mir-185
- hsa-mir-1909
- hsa-mir-21
- hsa-mir-2278
- hsa-mir-23b
- hsa-mir-24-1
- hsa-mir-27b
- hsa-mir-301a
- hsa-mir-3150a
- hsa-mir-3155b
- hsa-mir-3188
- hsa-mir-3193
- hsa-mir-339
- hsa-mir-33b
- hsa-mir-3619
- hsa-mir-3648-2
- hsa-mir-3649
- hsa-mir-3660
- hsa-mir-371a
- hsa-mir-372
- hsa-mir-373
- hsa-mir-3925
- hsa-mir-3945
- hsa-mir-4256
- hsa-mir-4439
- hsa-mir-4497
- hsa-mir-451a
- hsa-mir-454
- hsa-mir-4640
- hsa-mir-4642
- hsa-mir-4655
- hsa-mir-4669
- hsa-mir-4690
- hsa-mir-4732
- hsa-mir-4737
- hsa-mir-4738
- hsa-mir-4754
- hsa-mir-4763
- hsa-mir-4793
- hsa-mir-4804
- hsa-mir-5004
- hsa-mir-5087
- hsa-mir-5088
- hsa-mir-5187
- hsa-mir-548s
- hsa-mir-548v
- hsa-mir-550a-2
- hsa-mir-550b-2
- hsa-mir-5584
- hsa-mir-5688
- hsa-mir-6077
- hsa-mir-6081
- hsa-mir-612
- hsa-mir-6127
- hsa-mir-640
- hsa-mir-641
- hsa-mir-6529
- hsa-mir-661
- hsa-mir-670
- hsa-mir-6754
- hsa-mir-6777
- hsa-mir-6796
- hsa-mir-6810
- hsa-mir-6811
- hsa-mir-6872
- hsa-mir-6887
- hsa-mir-7-3
- hsa-mir-7112
- hsa-mir-7845
- hsa-mir-8061
- hsa-mir-8071-1
- hsa-mir-8076
- hsa-mir-922
- hsa-mir-941-1
- hsa-mir-941-2
- hsa-mir-941-3
- hsa-mir-941-4
- hsa-mir-941-5
- hsa-mir-9902-1
- hsa-mir-9902-2

Level 2: binding at a promoter supported by high-throughput data (84):
hsa-mir-103a-1, hsa-mir-103a-2, hsa-mir-1180, hsa-mir-1254-1, hsa-mir-1290, hsa-mir-1292, hsa-mir-1469, hsa-mir-149, hsa-mir-1914, hsa-mir-210, hsa-mir-2355, hsa-mir-30b, hsa-mir-30d, hsa-mir-3153, hsa-mir-3158-1, hsa-mir-3162, hsa-mir-3165, hsa-mir-3175, hsa-mir-320a, hsa-mir-324, hsa-mir-33a, hsa-mir-3607, hsa-mir-3615, hsa-mir-3646, hsa-mir-3651,
hsa-mir-3654, hsa-mir-3680-1, hsa-mir-3926-1, hsa-mir-3940, hsa-mir-4326, hsa-mir-4438, hsa-mir-4448, hsa-mir-4479, hsa-mir-4485, hsa-mir-4517, hsa-mir-4644, hsa-mir-4646, hsa-mir-4651, hsa-mir-4653, hsa-mir-4659a, hsa-mir-4695, hsa-mir-4706, hsa-mir-4723, hsa-mir-4729, hsa-mir-4745, hsa-mir-4748, hsa-mir-4749, hsa-mir-4750, hsa-mir-4755, hsa-mir-4777,
hsa-mir-4781, hsa-mir-548aw, hsa-mir-555, hsa-mir-609, hsa-mir-6125, hsa-mir-635, hsa-mir-636, hsa-mir-638, hsa-mir-647, hsa-mir-648, hsa-mir-664a, hsa-mir-6719, hsa-mir-6723, hsa-mir-6743, hsa-mir-6751, hsa-mir-6755, hsa-mir-6759, hsa-mir-6766, hsa-mir-6769a, hsa-mir-6791, hsa-mir-6793, hsa-mir-6801, hsa-mir-6806, hsa-mir-6816, hsa-mir-6824,
hsa-mir-6834, hsa-mir-6873, hsa-mir-6886, hsa-mir-6889, hsa-mir-7106, hsa-mir-761, hsa-mir-8055, hsa-mir-92b, hsa-mir-933

Transcription factor: SREBF1 (sterol regulatory element binding transcription factor 1)
